Organism: Mus musculus
Source: miEAA, GO Annotations indirect mature

microRNAs (133):
mmu-let-7b-5p mmu-let-7c-5p mmu-let-7e-5p mmu-miR-10a-5p mmu-miR-1187 mmu-miR-1192 mmu-miR-1198-5p mmu-miR-1199-5p mmu-miR-122-5p mmu-miR-129-1-3p mmu-miR-129-2-3p mmu-miR-130a-3p mmu-miR-133a-3p mmu-miR-136-5p mmu-miR-140-5p mmu-miR-142a-3p mmu-miR-145a-5p mmu-miR-146a-3p mmu-miR-146a-5p mmu-miR-148a-3p mmu-miR-148b-3p mmu-miR-149-5p mmu-miR-150-5p mmu-miR-152-3p mmu-miR-155-5p
mmu-miR-15a-5p mmu-miR-16-5p mmu-miR-17-5p mmu-miR-181a-5p mmu-miR-182-5p mmu-miR-1894-5p mmu-miR-1896 mmu-miR-18a-5p mmu-miR-1904 mmu-miR-190a-5p mmu-miR-1934-5p mmu-miR-1942 mmu-miR-195a-5p mmu-miR-1960 mmu-miR-199a-5p mmu-miR-1a-3p mmu-miR-1b-5p mmu-miR-203-3p mmu-miR-204-5p mmu-miR-206-3p mmu-miR-210-3p mmu-miR-22-3p mmu-miR-223-3p mmu-miR-23b-3p mmu-miR-24-3p
mmu-miR-26a-5p mmu-miR-27a-3p mmu-miR-297a-5p mmu-miR-297b-5p mmu-miR-297c-5p mmu-miR-298-5p mmu-miR-29a-3p mmu-miR-29b-1-5p mmu-miR-29b-3p mmu-miR-29c-3p mmu-miR-301b-3p mmu-miR-3065-5p mmu-miR-3087-3p mmu-miR-3090-5p mmu-miR-3092-3p mmu-miR-3097-5p mmu-miR-3098-3p mmu-miR-30a-5p mmu-miR-30b-5p mmu-miR-30c-5p mmu-miR-30d-5p mmu-miR-30e-5p mmu-miR-31-5p mmu-miR-3105-3p mmu-miR-329-3p
mmu-miR-340-5p mmu-miR-342-3p mmu-miR-344d-3p mmu-miR-344e-3p mmu-miR-344f-5p mmu-miR-346-3p mmu-miR-3470b mmu-miR-3471 mmu-miR-3473c mmu-miR-34a-5p mmu-miR-34b-5p mmu-miR-362-3p mmu-miR-362-5p mmu-miR-377-3p mmu-miR-381-3p mmu-miR-384-5p mmu-miR-410-3p mmu-miR-425-5p mmu-miR-429-3p mmu-miR-449a-5p mmu-miR-451a mmu-miR-452-3p mmu-miR-466a-5p mmu-miR-466b-3p mmu-miR-466c-3p
mmu-miR-466d-5p mmu-miR-466e-5p mmu-miR-466f-3p mmu-miR-466i-3p mmu-miR-466i-5p mmu-miR-466k mmu-miR-466l-5p mmu-miR-466m-3p mmu-miR-466o-3p mmu-miR-466p-3p mmu-miR-466p-5p mmu-miR-494-3p mmu-miR-495-3p mmu-miR-497a-5p mmu-miR-503-5p mmu-miR-511-3p mmu-miR-5123 mmu-miR-539-3p mmu-miR-539-5p mmu-miR-543-3p mmu-miR-590-3p mmu-miR-677-5p mmu-miR-706 mmu-miR-709 mmu-miR-7578
mmu-miR-759 mmu-miR-7a-5p mmu-miR-7b-5p mmu-miR-802-5p mmu-miR-883a-3p mmu-miR-883a-5p mmu-miR-883b-3p mmu-miR-9-5p

microRNA set: positive regulation of smooth muscle cell migration (GO:0014911)
